microRNA set: DDX56
Species: Homo sapiens
Database: miEAA, miRTarBase mature

microRNAs (5):
hsa-miR-92a-3p, hsa-miR-423-3p, hsa-miR-34a-5p, hsa-miR-331-3p, hsa-miR-328-3p
